Gene list: Muscle Contraction R-HSA-397014
Species: Homo sapiens
Database: Enrichr library Reactome 2022
Set type: genes taking part in a curated pathway
Resource: https://reactome.org/download-data

Genes (196):
KCND3, RYR3, DES, KCNK9, TMOD2, HIPK2, KCNK13, ACTN2, KCNK7, MYL6, TBX5, SCN3A, TNNI3, FXYD2, ENTHD1, CACNB1, ATP2A3, ITPR2, FGF12, ACTA2, SCN4A, TNNI1, PKN1, GUCY1A2, KCNQ1,
KCNE3, DMPK, TNNT1, KCNK10, KCNJ4, KCNIP3, CAMK2A, ATP1B2, CACNG4, SORBS3, CLIC2, AKAP9, KCNA5, FXYD6-FXYD2, KCNJ12, KCNK12, KCNH2, SCN5A, TPM1, CACNA1H, PRKCA, VIM, FGF13, TTR, KCNK5,
ANXA2, FXYD1, MYH3, TLN1, MYL5, ANXA1, CACNG7, MYL12A, RYR2, KCNE2, DMD, SRI, KCNJ14, MYH6, RYR1, KCNJ2, PXDN, TNNT3, ACTN3, KCNK18, KCNE1, CACNB2, TMOD3, ITGB5, MYL12B,
MYL9, TNNC2, KCND2, KCNK15, MYL10, MYL4, KAT2B, ATP2A1, FGF11, MYH11, ATP2B1, FGF14, TPM3, ABCC9, ITPR3, MYBPC3, TPM4, SLN, ATP1B1, CACNG6, MYL11, CAV3, ATP2A2, MYL3, FXYD7,
CACNA2D2, LMOD1, GATA4, KCNK1, TRDN, NKX2-5, ANXA6, MYLK, ITGA1, SCN1A, HIPK1, DYSF, KCNIP1, PLN, CES1, KCND1, MYBPC1, ATP1A4, ATP1A2, RANGRF, NPRL2, CACNG8, CAMK2D, KCNIP2, MYBPC2,
ASPH, CAMK2G, MYL2, KCNK6, TCAP, SCN2A, TRIM72, ATP1A3, TMOD1, KCNK16, MYL7, SCN1B, MYH8, FKBP1B, TPM2, SLC8A2, FXYD3, PDE5A, GUCY1B1, FXYD4, KCNE5, WWTR1, ORAI2, KCNK17, CAMK2B,
ATP2B3, CALM1, ATP2B4, TRPC1, TMOD4, SCN2B, GUCY1A1, SLC8A1, SCN3B, SCN11A, MYL1, KCNK4, MYL6B, PKN2, NEB, ITPR1, ACTG2, NPPA, ATP1B3, SCN8A, CALD1, SORBS1, KCNJ11, CACNA1G, SCN4B,
NPR1, SCN9A, CACNA1C, SLC8A3, SCN10A, AHCYL1, TNNT2, KCNE4, KCNIP4, SCN7A, NANOS1, VCL, ALDH2, STIM1, TNNI2, KCNK2, KCNK3, NPPC, CORIN, ORAI1, MMP12
